# Functional Gastrointestinal Disorders

Organism: Homo sapiens
Source: DisGeNET, all sources
Class: Disease or Syndrome

Score 0.3 or more (12):
- CCK (cholecystokinin)
- ABCC2 (ATP binding cassette subfamily C member 2)
- CSF3 (colony stimulating factor 3)
- EDN1 (endothelin 1)
- GAST (gastrin)
- MTHFR (methylenetetrahydrofolate reductase)
- MTR (5-methyltetrahydrofolate-homocysteine methyltransferase)
- MYLK (myosin light chain kinase)
- NFE2L2 (NFE2 like bZIP transcription factor 2)
- POMC (proopiomelanocortin)
- KEAP1 (kelch like ECH associated protein 1)
- CHD8 (chromodomain helicase DNA binding protein 8)

Score below 0.1, mostly text-mined (21):
- OPRM1 (opioid receptor mu 1)
- ADRA2C (adrenoceptor alpha 2C)
- ATP12A (ATPase H+/K+ transporting non-gastric alpha2 subunit)
- ATP4A (ATPase H+/K+ transporting subunit alpha)
- BDNF (brain derived neurotrophic factor)
- CRP (C-reactive protein)
- CYP2D6 (cytochrome P450 family 2 subfamily D member 6 (gene/pseudogene))
- FAAH (fatty acid amide hydrolase)
- GUCY2C (guanylate cyclase 2C)
- IL4 (interleukin 4)
- NPR3 (natriuretic peptide receptor 3)
- SLC6A2 (solute carrier family 6 member 2)
- TLR4 (toll like receptor 4)
- NR1H4 (nuclear receptor subfamily 1 group H member 4)
- PARM1 (prostate androgen-regulated mucin-like protein 1)
- ACAD8 (acyl-CoA dehydrogenase family member 8)
- GER (Gastroesophageal reflux)
- TRPV4 (transient receptor potential cation channel subfamily V member 4)
- GPBAR1 (G protein-coupled bile acid receptor 1)
- NPSR1 (neuropeptide S receptor 1)
- LOC110806262

UMLS: C0559031
